telomerase RNA binding
Bos taurus, Gene Ontology annotations

Binding to the telomerase RNA template.

Identifier: GO:0070034
Parent terms: is a RNA binding
Aspect: molecular function
Evidence codes: IBA biological aspect of ancestor; IEA electronic annotation; ISS sequence or structural similarity

Genes annotated directly (6):
- SMG6 (SMG6 nonsense mediated mRNA decay factor): enables, IBA
- DHX36 (DEAH-box helicase 36): enables, ISS; IEA
- TERT (telomerase reverse transcriptase): enables, IEA; IBA
- WRAP53 (WD repeat containing antisense to TP53): enables, IEA; ISS
- F1MLM3: enables, IBA
- TEP1 (telomerase associated protein 1): enables, IBA; IEA

Genes annotated directly: enables, IEA (6):
DCP2, EXOSC10, GAR1, NHP2, SMG5, SNRPB
